BOLA1
Homo sapiens, miEAA, miRTarBase mature

microRNAs (2):
hsa-miR-127-3p, hsa-miR-7152-3p
